Set: Alpha crystallin/Hsp20 domain
Species: Homo sapiens
Database: Harmonizome dataset InterPro Predicted Protein Domain Annotations
Link: https://www.ebi.ac.uk/interpro/entry/IPR002068
Set type: protein domain
Association: protein-protein domain associations by sequence similarity to domain signatures
Measurement: association by computational motif search

Genes (10):
- CRYAB (crystallin alpha B)
- HSPB1 (heat shock protein family B (small) member 1)
- HSPB2 (heat shock protein family B (small) member 2)
- HSPB3 (heat shock protein family B (small) member 3)
- HSPB6 (heat shock protein family B (small) member 6)
- HSPB7 (heat shock protein family B (small) member 7)
- HSPB8 (heat shock protein family B (small) member 8)
- HSPB9 (heat shock protein family B (small) member 9)
- LOC102724652 (crystallin alpha A2)
- ODF1 (outer dense fiber of sperm tails 1)
